# nci-h82 cell

Organism: Homo sapiens
Source: Harmonizome dataset TISSUES Text-mining Tissue Protein Expression Evidence Scores
Set type: tissue
Association: protein-tissue associations from automated text-mining of biomedical literature
Measurement: association by text-mining

Small cell lung cancer cell line. (BRENDA Tissue and Enzyme Source Ontology, BTO_0003026)

Genes (16):
ITGA3, HMOX2, SLC18A3, SELP, SELE, CHAT, ABCC3, IFNA1, CDKN1B, BCL2L11, TOP1, ITGA4, CHRNA4, SEBOX, HDAC9, TSPO
